# Narrow Palate

Organism: Homo sapiens
Source: Harmonizome dataset DisGeNET Gene-Phenotype Associations
Set type: phenotype
Association: gene-phenotype associations curated from genetic association studies
Measurement: genetic association by data aggregation from genome-wide association and other genetic association studies

Width of the palate more than 2 SD below the mean (objective) or apparently decreased palatal width (subjective). (Human Phenotype Ontology, HP_0000189)

Genes (40):
- HERC2 (HECT and RLD domain containing E3 ubiquitin protein ligase 2)
- FBN1 (fibrillin 1)
- FGFR3 (fibroblast growth factor receptor 3)
- ASXL1 (ASXL transcriptional regulator 1)
- TECR (trans-2,3-enoyl-CoA reductase)
- CCBE1 (collagen and calcium binding EGF domains 1)
- ASXL3 (ASXL transcriptional regulator 3)
- TRAF7 (TNF receptor associated factor 7)
- CREBBP (CREB binding lysine acetyltransferase)
- MEGF8 (multiple EGF like domains 8)
- WNT7A (Wnt family member 7A)
- KANSL1 (KAT8 regulatory NSL complex subunit 1)
- COL6A1 (collagen type VI alpha 1 chain)
- CTSK (cathepsin K)
- RARS2 (arginyl-tRNA synthetase 2, mitochondrial)
- MED12 (mediator complex subunit 12)
- TRPS1 (transcriptional repressor GATA binding 1)
- HRAS (HRas proto-oncogene, GTPase)
- TBC1D24 (TBC1 domain family member 24)
- SKI (SKI proto-oncogene)
- GRIA3 (glutamate ionotropic receptor AMPA type subunit 3)
- SOX5 (SRY-box transcription factor 5)
- SETBP1 (SET binding protein 1)
- EP300 (EP300 lysine acetyltransferase)
- ADAMTS10 (ADAM metallopeptidase with thrombospondin type 1 motif 10)
- PTEN (phosphatase and tensin homolog)
- ERF (ETS2 repressor factor)
- ELMO2 (engulfment and cell motility 2)
- KIDINS220 (kinase D interacting substrate 220)
- SLC25A46 (solute carrier family 25 member 46)
- OCRL (OCRL inositol polyphosphate-5-phosphatase)
- RAB18 (RAB18, member RAS oncogene family)
- FGFR2 (fibroblast growth factor receptor 2)
- TWIST1 (twist family bHLH transcription factor 1)
- NEK9 (NIMA related kinase 9)
- RPS6KA3 (ribosomal protein S6 kinase A3)
- BRCA1 (BRCA1 DNA repair associated)
- TBX2 (T-box transcription factor 2)
- KCNQ1 (potassium voltage-gated channel subfamily Q member 1)
- CPT2 (carnitine palmitoyltransferase 2)

Link: https://www.disgenet.org/browser/0/1/0/C1398312
